Gene list: NANOG-18692474-MESC-mouse
Species: Mus musculus (genes given as human orthologs)
Database: Harmonizome dataset ChEA Transcription Factor Binding Site Profiles
Study: PMID:18692474
Set type: transcription factor binding site profile
Association: gene-transcription factor binding site profile associations from low-throughput or high-throughput transcription factor functional studies
Measurement: association by data aggregation

Genes (2838):
A4GALT, AANAT, AARS2, AASDH, ABCA6, ABCA8, ABCC12, ABCC4, ABCD3, ABCD4, ABCG1, ABCG2, ABHD11, ABHD2, ABL1, ABLIM1, ABTB3, ACAP1, ACBD4, ACCSL, ACD, ACKR3, ACKR4, ACKR5, ACLY,
ACOT1, ACOT13, ACP5, ACP6, ACP7, ACSBG2, ACTC1, ACTL6A, ACTN1, ACTN4, ACTR1B, ACTR3B, ACTRT2, ACVR1, ACVR1B, ACVR2A, ACYP1, ADAM17, ADAM19, ADAM23, ADAM9, ADAMTSL4, ADAP1, ADGRA2, ADGRE5,
ADGRG5, ADH7, ADIPOR1, ADIPOR2, ADISSP, ADK, ADNP, ADPGK, ADRA1A, ADRA1B, ADRB3, ADSS2, AEBP2, AFDN, AFF1, AGAP3, AGBL4, AGER, AGK, AGO1, AGPAT2, AGPAT4, AGTRAP, AHCY, AHCYL2,
AHNAK, AIRE, AK2, AKAP1, AKAP12, AKAP19, AKIRIN2, ALDH1A2, ALDH2, ALDH3A1, ALG13, ALG8, ALKBH7, ALKBH8, ALPK3, ALPL, AMACR, AMD1, AMD1P2, AMMECR1L, AMOTL2, AMPD2, AMT, ANGPTL1, ANKDD1B,
ANKFY1, ANKLE2, ANKRD1, ANKRD10, ANKRD11, ANKRD17, ANKRD34A, ANKRD35, ANKRD40, ANKRD44, ANKRD52, ANKRD54, ANKRD55, ANKRD6, ANLN, ANP32A, ANXA11, AP1S3, AP2M1, AP3B1, AP3B2, AP3M1, AP3M2, APBA2, APBB1,
APH1A, APLNR, APOA1, APOA2, APOBEC1, APOBEC2, APOBEC3B, APOC1, APOE, APPBP2, AQP11, AQP3, AQP9, AQR, ARCN1, ARFGAP3, ARFGEF3, ARHGAP10, ARHGAP12, ARHGAP17, ARHGAP21, ARHGAP28, ARHGAP32, ARHGEF10, ARHGEF10L,
ARHGEF18, ARHGEF26, ARID2, ARID3B, ARID4B, ARID5B, ARIH2, ARK2N, ARL14EPL, ARL15, ARL6, ARL6IP5, ARMC10, ARMCX1, ARNT, ARRDC5, ARSA, ARVCF, ASB4, ASCC2, ASCL1, ASIC4, ASNS, ASPA, ASXL1,
ATCAY, ATF1, ATF3, ATF6, ATF7, ATG10, ATG101, ATG13, ATG14, ATG4C, ATL1, ATL2, ATOH1, ATP10A, ATP11A, ATP11B, ATP1A1, ATP1B1, ATP1B2, ATP1B3, ATP2B2, ATP5MC2, ATP5PD, ATP6V0B, ATP6V1G3,
ATP8A1, ATP8B2, ATPAF2, ATXN2, ATXN7L1, AURKA, AURKC, AVEN, AVPI1, AWAT2, B3GNT1, B3GNT7, B4GALNT3, B4GALT1, B4GALT6, BACE1, BACH1, BACH2, BAG1, BAHCC1, BAHD1, BAIAP2, BAIAP2L1, BAIAP2L2, BANF1,
BARHL1, BASP1, BAZ2A, BAZ2B, BCAR3, BCAS3, BCAT1, BCAT2, BCL11A, BCL2L14, BCL3, BECN1, BHLHA15, BHLHE40, BICDL1, BICRA, BIRC6, BLM, BLNK, BMAL1, BMERB1, BMF, BMI1, BMP4, BMPR1B,
BMX, BOD1L1, BORA, BPHL, BPNT1, BRCA1, BRD4, BRINP3, BRK1, BRMS1, BRPF3, BST1, BST2, BTBD9, BTN2A2, BTRC, BUB1, BUB3, BZW1, C15orf62, C16orf46, C17orf67, C19orf44, C1orf116, C1orf52,
C1orf54, C1QTNF9, C21orf91, C22orf15, C2CD3, C2CD5, C3orf38, C3orf70, C5orf15, C9orf152, C9orf40, C9orf50, CA11, CA13, CA14, CABLES2, CABP4, CACHD1, CACNA1I, CACNA2D1, CACYBP, CADM3, CALCA, CALCOCO2, CALD1,
CALHM1, CALM1, CALM2, CALN1, CALR3, CALY, CAMK1G, CAMK2B, CAMKK2, CAPNS1, CAPRIN1, CAPZB, CARNMT1, CASD1, CASP3, CASQ2, CAST, CASZ1, CBX1, CBX5, CBX7, CCBE1, CCDC102A, CCDC12, CCDC124,
CCDC14, CCDC141, CCDC158, CCDC159, CCDC160, CCDC171, CCDC187, CCDC38, CCDC60, CCDC7, CCDC77, CCKAR, CCL25, CCN1, CCN2, CCNC, CCND3, CCNE1, CCNE2, CCNJL, CCNYL1, CCP110, CCR6, CCR7, CCT8,
CD14, CD2, CD200R1, CD24, CD300LD, CD38, CD4, CD47, CD6, CD8B, CD9, CDC123, CDC14B, CDC23, CDC42EP3, CDC42EP4, CDCA3, CDCA7L, CDH1, CDH10, CDH13, CDH3, CDH5, CDH6, CDHR1,
CDIN1, CDK1, CDK12, CDK14, CDK17, CDK2AP1, CDK5, CDKL4, CDKN1B, CDPF1, CDS1, CDSN, CDV3, CDX1, CDX2, CDX4, CDYL, CEACAM18, CELF1, CEMIP2, CENPA, CENPI, CENPM, CEP112, CEP55,
CEP70, CEPT1, CERKL, CFAP100, CFAP206, CFAP263, CFAP299, CFH, CFLAR, CFP, CGA, CGNL1, CHCHD10, CHCHD2, CHD2, CHD7, CHD9, CHEK2, CHFR, CHML, CHMP1B, CHMP5, CHN2, CHPT1, CHST10,
CHST15, CHST8, CHSY1, CIC, CIDEA, CIMAP1A, CIPC, CKAP2, CKAP2L, CKB, CLCC1, CLCN3, CLCN6, CLDN2, CLDN23, CLDN3, CLDN4, CLEC12A, CLEC4E, CLK1, CLK4, CLMB, CLN5, CLN6, CLPB,
CLPP, CLPS, CLRN1, CLTB, CLYBL, CMAS, CMKLR2, CNGA3, CNN3, CNNM2, CNOT10, CNOT11, CNST, COA4, COASY, COBL, COG8, COIL, COL9A2, COMMD3, COMMD4, COMMD7, COPS5, COPZ2, COQ10A,
COQ2, COQ5, COQ8B, CORO1B, CORO2B, CORO6, COX20, COX4I1, COX5A, COX6B2, COX7A1, COX7B, CPA2, CPED1, CPLX1, CPNE2, CPSF4L, CRB3, CREB3L2, CRELD1, CRIPTO, CRISP2, CRISPLD1, CRK, CRKL,
CRLF1, CRP, CRTAC1, CRTAP, CRYGC, CRYGD, CRYZL1, CS, CSN3, CSNK1E, CSNK2A1, CSNK2A2, CSPG5, CSPP1, CSRNP1, CSRNP3, CSRP1, CST3, CSTF1, CSTF2T, CSTF3, CTBP2, CTDSP1, CTDSP2, CTH,
CTNNAL1, CTSF, CUEDC1, CUEDC2, CUL2, CXCR4, CXXC4, CYB561, CYB5R5, CYP11A1, CYP1B1, CYP4F3, CYP51A1, CYSLTR1, DAB2IP, DACT2, DAPK1, DAPP1, DBF4, DBP, DBT, DCAF1, DCC, DCDC2, DCLRE1A,
DCTN2, DCUN1D3, DDC, DDIT4, DDIT4L, DDR1, DDR2, DDX17, DDX54, DEFB1, DEK, DEMA1, DENND2C, DEPTOR, DET1, DGCR2, DGKE, DGKH, DGKQ, DHDH, DHRS3, DHRS7B, DHX32, DHX35, DIAPH1,
DIDO1, DIP2B, DIPK1C, DIS3L, DIXDC1, DKK1, DLC1, DLG1, DLGAP2, DLGAP3, DLL1, DLL4, DMAC2L, DMD, DMKN, DMTF1, DMTN, DMXL1, DNAAF3, DNAH14, DNAI4, DNAJB6, DNAJB8, DNAJC7, DNASE1,
DNASE2, DND1, DNMT3A, DNMT3B, DNMT3L, DOCK3, DOCK5, DOCK8, DPAGT1, DPEP3, DPH2, DPP4, DPP6, DPPA2, DPPA3, DPPA4, DPPA5, DPYSL4, DRAM1, DRAM2, DRC5, DRC8, DRG1, DSCAM, DST,
DSTN, DSTYK, DTNA, DTWD2, DUSP1, DUSP12, DUSP14, DUSP6, DYNC1LI1, DYNLT4, DYRK3, E2F2, EBF2, EBF3, EBF4, ECPAS, EDN1, EEA1, EED, EEF1A1, EEF2K, EEF2KMT, EFHB, EFNB2, EFNB3,
EGF, EGLN3, EHF, EHMT1, EHMT2, EI24, EID3, EIF1, EIF1AD, EIF2AK3, EIF2S2, EIF3L, EIF4A2, EIF4B, EIF4E1B, EIF4EBP1, EIF4G3, ELAVL2, ELAVL4, ELL2, ELMO1, ELOC, ELOVL6, ELOVL7, EMB,
EMC8, EML6, ENAH, ENC1, ENGASE, ENKD1, ENO1, ENOPH1, ENOX1, ENPP3, ENPP6, ENTPD1, EOMES, EPAS1, EPB41, EPB41L1, EPB41L2, EPB41L3, EPB41L4A, EPC1, EPC2, EPHA1, EPHA2, EPHB3, EPHX2,
EPHX3, EPN2, EPOP, EPS15, ERAL1, ERAS, ERCC6L2, ERF, ERLIN1, ERP44, ESAM, ESRP1, ESRP2, ETNK2, ETV1, ETV2, ETV4, ETV5, ETV6, EVX1, EVX2, EXOSC2, EXOSC6, EXT1, EYA1,
EZH1, F10, F11R, F13B, F2RL1, FAABTP, FABP3, FABP9, FADS2, FAF2, FAM110B, FAM135A, FAM135B, FAM13C, FAM162A, FAM168A, FAM3B, FAM3C, FAM3D, FAM53B, FAM91A1, FANCC, FANCD2OS, FBF1, FBLN1,
FBP1, FBXL13, FBXL5, FBXL6, FBXO15, FBXO17, FBXO22, FBXO27, FBXO28, FBXO31, FBXO32, FBXO9, FBXW10, FBXW11, FCHO2, FDFT1, FEN1, FEZ2, FEZF2, FGD1, FGD4, FGF1, FGF10, FGF17, FGF19,
FGF21, FGF4, FGF5, FGF6, FGF8, FGFBP1, FGFR1, FGFR2, FGR, FHIP2A, FHIT, FIGNL1, FIMP1, FIRRM, FKBP4, FKBP5, FLACC1, FLCN, FLRT3, FLT1, FLYWCH2, FMN1, FMNL1, FN1, FNBP1,
FNDC1, FNDC11, FNDC3B, FNDC7, FOLR2, FOXA2, FOXB1, FOXD1, FOXD4, FOXP1, FOXP4, FOXR2, FPR2, FRAT2, FREM2, FRMD4B, FRMD5, FRRS1, FRS2, FRYL, FSCN1, FSD1L, FTL, FUBP3, FUNDC1,
FUT1, FUT2BP, FUT9, FZD10, FZD2, FZD5, FZD7, FZD8, G0S2, G2E3, G3BP2, G6PC2, GABRP, GAD1, GAD2, GADD45A, GADD45G, GAL3ST1, GALNT1, GALNT16, GAN, GAPDH, GARNL3, GAS1, GATA3,
GATD1, GBE1, GBF1, GBP1, GBP4, GBP5, GBX2, GCHFR, GCK, GCLC, GCNT2, GDF3, GEMIN4, GEMIN7, GET4, GFI1B, GFOD1, GFRA3, GGPS1, GGT1, GGT7, GHRH, GID4, GID8, GIP,
GIPC3, GJA1, GJB3, GJB4, GJB5, GJC1, GLB1, GLI2, GLOD5, GLRA2, GLRX, GLRX2, GLS2, GLT1D1, GLUD1, GLUL, GMEB1, GMNC, GMPPA, GNA13, GNA14, GNAI2, GNAS, GNAT1, GNAT2,
GNL1, GNPNAT1, GNRH1, GOLGA7, GOLPH3, GPA33, GPAT4, GPATCH1, GPBP1, GPC4, GPC6, GPD2, GPN1, GPR152, GPR153, GPR157, GPR161, GPR179, GPR19, GPR21, GPR37L1, GPR4, GPR6, GPR83, GPR84,
GPR87, GPRC5A, GPRC5B, GPS1, GPT2, GPX1, GPX4, GRAMD1A, GRAMD2B, GRAP2, GRB2, GRHL2, GRHL3, GRIK3, GRK2, GRK3, GRM4, GRSF1, GRTP1, GSDME, GSE1, GSG1, GSN, GSR, GSTA2,
GSTA3, GSTA4, GSTP1, GSTT2, GSX1, GSX2, GTF2A1, GTF2B, GTF2IRD2, GTPBP4, GTPBP6, GTSE1, GUCA2A, GUCY1B2, GZF1, H1-1, H1-2, H1-5, H2AC11, H2AC15, H2AC4, H2AX, H2BC14, H2BC15, H2BC17,
H2BC3, H2BC6, H3C1, H3C11, H3C2, H3C3, H4C1, H4C11, H4C12, H4C2, H4C4, HARBI1, HAS1, HAS3, HAT1, HAVCR1, HAX1, HBS1L, HCK, HDAC1, HDAC4, HDAC6, HDAC7, HDGF, HDIP1,
HDLBP, HECTD2, HEG1, HELB, HELLS, HERC4, HES1, HES3, HESX1, HEXA, HEXB, HEXIM1, HHAT, HHIP, HIBADH, HIC2, HIKESHI, HINFP, HINT1, HIP1R, HIVEP3, HK1, HK3, HLA-DRA, HLF,
HM13, HMCES, HMG20B, HMGB1, HMGB3, HMGCR, HMGN5, HMGXB4, HMMR, HMX2, HNRNPDL, HNRNPR, HNRNPU, HOOK2, HOXA1, HOXB1, HOXB13, HOXB2, HOXB3, HOXB6, HOXB7, HOXC13, HOXD11, HOXD12, HOXD13,
HOXD3, HPS3, HRH2, HS3ST3B1, HS6ST1, HS6ST2, HSCB, HSD11B1, HSD17B11, HSD17B14, HSDL2, HSF2, HSH2D, HSP90AA1, HSPA2, HTR1D, HTR3B, HTR7, HUWE1, HVCN1, HYAL1, HYAL2, HYAL3, IAPP, IARS2,
ICE2, ICMT, ID1, ID2, ID3, IDH2, IDH3B, IDO2, IDUA, IER2, IER5L, IFFO2, IFIT1, IFITM1, IFITM2, IFITM5, IFNAR1, IFRD2, IFT70A, IGF1, IGF2, IGF2BP2, IGFBP2, IKZF1, IL17D,
IL17RD, IL2, IL20RA, IL23A, IL2RG, IL6ST, IMMT, INA, INHA, INO80, INPP5D, INPPL1, INVS, IPO5, IQCK, IQGAP1, IREB2, IRF1, IRF2BPL, IRGM, IRX2, IRX4, IRX5, ISG15, ISG20,
IST1, ISX, ITGA1, ITGA6, ITGA9, ITGAV, ITGB3, ITGB5, ITGB6, ITGB8, ITK, ITPK1, ITPKC, ITPR1, ITPRID1, ITSN1, IZUMO1, JADE1, JAG1, JAK3, JAM2, JAM3, JAML, JARID2, JKAMP,
KANK2, KANK3, KANK4, KAT2B, KAT7, KAZN, KBTBD2, KBTBD8, KCMF1, KCNA2, KCNA7, KCNG3, KCNG4, KCNIP2, KCNIP4, KCNJ16, KCNJ6, KCNJ8, KCNJ9, KCNK1, KCNK5, KCNMB2, KCNN1, KCNQ2, KCNRG,
KCTD15, KCTD2, KCTD3, KCTD4, KCTD6, KDM2B, KDM3A, KDM3B, KDM4A, KDM4B, KDM4C, KDM8, KHDC3L, KHDRBS3, KHSRP, KIAA0319, KIAA2013, KICS2, KIF11, KIF13B, KIF18A, KIF21A, KIF3A, KIF5A, KIFC1,
KIFC3, KIRREL1, KIRREL2, KIRREL3, KIT, KITLG, KLF12, KLF2, KLF3, KLF9, KLHDC7A, KLHDC8A, KLHL12, KLHL13, KLHL2, KLHL34, KLHL5, KLK15, KLK3, KMT2B, KMT2C, KNCN, KNG1, KNOP1, KPNB1,
KRT1, KRT12, KRT17, KRT8, KRT84, KRT9, KRTAP5-5, KRTDAP, KSR1, KTI12, L1TD1, L2HGDH, L3HYPDH, LACTB2, LAG3, LAMA1, LAMA5, LAMC2, LAMC3, LAP3, LAPTM4B, LARP7, LASP1, LATS2, LCOR,
LDB1, LDHA, LDHAL6B, LDHB, LDHC, LDHD, LDLRAD3, LDLRAD4, LEF1, LEFTY1, LEFTY2, LEKR1, LEMD1, LENG9, LETMD1, LFNG, LGALS9, LGI1, LGR4, LGTN, LHFPL2, LHFPL5, LHPP, LHX3, LIMA1,
LIN28A, LIPH, LIX1, LLGL2, LMBRD1, LMBRD2, LMO3, LMO4, LMX1B, LOC100652824, LOC101928761, LOC101928991, LOC101929327, LOC152586, LOC646862, LONP1, LONRF1, LONRF2, LOXL4, LPAR4, LPAR6, LPP, LRAT, LRCH4, LRIF1,
LRIG1, LRIG3, LRP2, LRP6, LRPAP1, LRR1, LRRC15, LRRC2, LRRC28, LRRC34, LRRC36, LRRC41, LRRC75B, LRRC9, LRRIQ4, LRRN2, LRRN4, LRRTM3, LRTM2, LSM10, LSM2, LTA, LTB, LTBP1, LTC4S,
LUC7L3, LURAP1L, LUZP1, LY6E, LY6G6C, LY6G6D, LY6G6E, LY6H, LY75, LY96, LYG2, LYPLA1, LYRM1, LYRM7, LYSMD1, LYSMD3, LZTS2, M1AP, M6PR, MACO1, MACROH2A1, MAD1L1, MAFA, MAFB, MAGOH,
MAGT1, MAK16, MAML1, MAN2A1, MANEA, MAP10, MAP1LC3B, MAP3K3, MAP3K5, MAP3K7, MAP4K3, MAP4K4, MAP6, MAP7, MAP7D1, MAPK4, MAPKAP1, MARK4, MAS1, MATN3, MAVS, MAX, MB, MB21D2, MBNL2,
MBOAT2, MBP, MBTD1, MBTPS1, MBTPS2, MC1R, MC5R, MCAM, MCF2, MCF2L, MCIDAS, MCL1, MCTP2, MCTS1, MDFI, MDFIC, MDGA1, MDM2, MDM4, MECP2, MED12, MED14, MED17, MED26, MED27,
MEF2C, MEF2D, MEGF11, MEGF9, MEIS1, MEMO1, MESD, METTL15, METTL17, METTL18, METTL27, METTL9, MEX3A, MFAP1, MFAP5, MFSD12, MFSD6, MGAT3, MGAT4A, MGAT4B, MGAT4C, MGAT5B, MGME1, MIB2, MICAL1,
MIX23, MKNK1, MKRN1, MLEC, MLH3, MLLT10, MLLT6, MLX, MLXIP, MME, MMP11, MMP20, MMP25, MN1, MOAP1, MOB3C, MOB4, MOBP, MOCOS, MOG, MOGAT1, MORC1, MORC3, MOV10, MPDU1,
MPHOSPH8, MPI, MPIG6B, MPLKIP, MPND, MRAS, MREG, MRFAP1, MRGPRE, MRM2, MRPL37, MRPL38, MRPL4, MRPL51, MRPS10, MRPS12, MRPS23, MRPS24, MRPS31, MRTFA, MRTFB, MS4A10, MS4A5, MSANTD3, MSGN1,
MSH2, MSH6, MSL1, MSLN, MSMB, MSX1, MSX2, MTA2, MTA3, MTCL1, MTF2, MTHFD1, MTHFD1L, MTHFR, MTM1, MTMR12, MTMR3, MTRF1L, MTRR, MTSS1, MTUS1, MTVR2, MUC4, MVB12A, MVB12B,
MXD3, MYBL1, MYBL2, MYC, MYCL, MYCN, MYH9, MYL11, MYL12A, MYL12B, MYO18A, MYO3B, MYO5A, MYO7A, MYOZ3, MYT1, MZF1, MZT1, N4BP2, NAA35, NAA80, NAMPT, NANOG, NANOS3, NANP,
NAPRT, NAT8, NAV1, NAV2, NBR1, NCAM1, NCAPD2, NCEH1, NCF2, NCK2, NCOA4, NCOA5, NCOR1, NCOR2, NDC1, NDE1, NDRG4, NDST1, NDUFAF4, NDUFAF6, NDUFB4, NDUFV1, NDUFV2, NECTIN1, NECTIN2,
NECTIN3, NEDD4, NEDD4L, NEFL, NELL1, NES, NEURL1, NEUROD1, NEUROD2, NEUROG1, NEUROG2, NEUROG3, NEXMIF, NF2, NFAM1, NFASC, NFAT5, NFATC2IP, NFE2L1, NFE2L2, NFIB, NFKBIA, NHLRC2, NHSL1, NHSL3,
NIBAN1, NICN1, NID2, NINJ1, NIP7, NIPSNAP2, NIT2, NKAIN3, NKAIN4, NKIRAS2, NKX1-2, NKX2-2, NKX2-8, NKX3-2, NKX6-2, NLGN3, NLRC3, NME1, NNMT, NOAZFP, NOCT, NOD1, NODAL, NOL9, NOLC1,
NOTCH1, NOTCH4, NOTUM, NPC1, NPEPPS, NPHS1, NPM3, NPY, NQO1, NR0B1, NR1I3, NR2E1, NR5A2, NR6A1, NRF1, NRP2, NRSN1, NSD2, NSF, NSL1, NSMAF, NT5DC3, NT5E, NTMT1, NTN1,
NTN3, NTRK2, NUBPL, NUCKS1, NUDCD2, NUDT1, NUDT13, NUDT21, NUDT3, NUDT5, NUFIP2, NUP153, NUP42, NUTM1, NXPH1, NXT1, OAS1, OAS2, OAZ2, OCIAD2, ODAD4, OGA, OGFOD1, OGT, OLFML2A,
OLIG2, ONECUT1, OOEP, OPA3, OPN3, OR10AD1, OR2B11, OR2C1, OR2H2, OR4D9, OR52M1, OR5I1, OR5V1, OR7A5, OR7E24, OR8D2, OR8U1, OS9, OSBP2, OSBPL1A, OSBPL3, OSBPL6, OSER1, OSR2, OSTF1,
OTOP1, OTUD4, OTUD7A, OTX2, OVOL2, OXR1, P2RX3, P3H3, P4HA3, PACS1, PADI4, PAFAH1B1, PAIP2, PAK4, PALM2AKAP2, PALMD, PALS2, PAM, PAM16, PAN2, PARD6A, PARP1, PARP16, PARP9, PARVB,
PATJ, PATZ1, PAX6, PBK, PBX1, PCBD2, PCCB, PCDHGA10, PCDHGA11, PCDHGA12, PCDHGA8, PCDHGA9, PCDHGB5, PCDHGB7, PCDHGC3, PCDHGC4, PCDHGC5, PCF11, PCGF6, PCMTD1, PCNT, PCSK1N, PCTP, PCYT1B, PDCD1LG2,
PDCD7, PDCL2, PDE1A, PDE1B, PDE4A, PDE4DIP, PDE7A, PDE8B, PDGFA, PDGFC, PDGFRA, PDGFRL, PDHA1, PDIA6, PDK1, PDLIM1, PDLIM3, PDPK1, PDPN, PDSS1, PDYN, PDZD4, PDZD7, PDZK1, PECAM1,
PEF1, PEG10, PELI3, PER3, PF4, PFDN1, PFKP, PGA5, PGAP6, PGD, PGGHG, PGLS, PGLYRP3, PHACTR1, PHACTR3, PHAF1, PHC1, PHF11, PHF13, PHF20, PHF3, PHIP, PHOX2B, PHTF2, PIF1,
PIK3C2B, PIK3CD, PIK3IP1, PIK3R5, PIM1, PIM2, PINK1, PIP4K2C, PIP4P1, PIP5K1C, PIPOX, PIR, PIRT, PITPNC1, PITPNM3, PITX2, PKD2, PKD2L2, PKDCC, PKIA, PKMYT1, PKNOX1, PKNOX2, PLA2G10, PLA2G1B,
PLA2G4E, PLBD1, PLCB3, PLCD3, PLCE1, PLCG2, PLCXD1, PLEK2, PLEKHA1, PLEKHA2, PLEKHA4, PLEKHA7, PLEKHF2, PLEKHG3, PLEKHG4, PLEKHM1, PLIN3, PLK3, PLOD1, PLP1, PLPP1, PLPP3, PLSCR1, PLTP, PLXNA2,
PMAIP1, PML, PMP22, PMPCB, PNP, PNPLA3, PODXL, POGLUT3, POLE, POLR1F, POLR2E, POLR2M, POLR3GL, POMGNT2, POMP, POPDC3, PORCN, POU2F1, POU2F3, POU4F3, POU5F1, PP2D1, PPDPF, PPEF2, PPHLN1,
PPIA, PPIC, PPIF, PPIH, PPIP5K2, PPM1E, PPM1K, PPP1R14A, PPP1R14B, PPP1R14D, PPP1R15A, PPP1R15B, PPP1R1A, PPP1R26, PPP1R9A, PPP1R9B, PPP2R2B, PPP2R2D, PPP3CA, PPP3R1, PPP6R3, PPT1, PPTC7, PRAG1, PRAP1,
PRDM10, PRDM14, PRDX1, PRDX4, PRDX6, PRELID1, PREP, PRG1, PRG3, PRIMPOL, PRKAA2, PRKAG1, PRKAR2A, PRKCI, PRKG2, PRMT3, PRMT8, PROM1, PRPF19, PRPF39, PRPS1, PRR11, PRR13, PRR14, PRR3,
PRRC2B, PRRG4, PRRT3, PRSS23, PRSS8, PRTG, PSD3, PSEN2, PSMD5, PSMD7, PSORS1C2, PSPN, PTCH1, PTGER2, PTGES3, PTGFRN, PTGIS, PTGS1, PTH1R, PTPN13, PTPN18, PTPN2, PTPN22, PTPRE, PTPRG,
PTPRS, PTPRT, PTPRZ1, PUM1, PVR, PXDN, PXMP2, QRFPR, QRICH1, QTMAN, RAB12, RAB15, RAB1A, RAB20, RAB24, RAB38, RAB3IP, RAB4A, RAB4B, RAB5B, RAB5C, RAB8B, RABGAP1L, RABGEF1, RABIF,
RAC1, RAC2, RAD21, RAD51D, RADIL, RAF1, RAI1, RAI14, RALB, RALBP1, RALGDS, RALGPS2, RALY, RANBP1, RAP1B, RAP2A, RAPGEF2, RAPGEF5, RAPGEFL1, RARG, RASGRP1, RASIP1, RASL10B, RASL11B, RASSF3,
RASSF4, RAX, RB1, RBBP5, RBBP7, RBFOX1, RBFOX2, RBM14, RBM4, RBM41, RBMS2, RBMXL2, RBPJ, RBPMS2, RCAN1, RCC1L, RCC2, RCN1, RCOR2, RDX, RECQL5, REEP3, REG3G, RELL1, REN,
REP15, RERE, RERG, RESF1, REST, REV3L, REXO2, RFC5, RFFL, RFNG, RFT1, RFX1, RFX2, RFX4, RFX5, RGMA, RGMB, RGS12, RGS16, RGS6, RHBDD2, RHD, RHOA, RHOB, RHOF,
RHOU, RHPN2, RIC8B, RIF1, RIGI, RIMKLB, RIN1, RIPPLY1, RITA1, RLIM, RMND5B, RNASE11, RNASE12, RNASE9, RNASEH2B, RND3, RNF10, RNF125, RNF13, RNF135, RNF138, RNF141, RNF220, RNF32, RO60,
ROBO1, ROR1, RP2, RPA2, RPAP1, RPE, RPF2, RPL21, RPL23, RPL37A, RPP21, RPP25, RPRM, RPS10, RPS13, RPS14, RPS19, RPS21, RPS23, RPS26, RPS29, RPS3A, RPS6KA5, RPS8, RRAGD,
RREB1, RRN3, RTCA, RTL6, RTN3, RTN4, RTP4, RTTN, RUNX1T1, RUSC2, RXFP3, RXFP4, RXRA, RXRG, RYBP, S100A1, S100A10, S100A13, S100G, SAA1, SAA4, SACK1D, SACS, SALL1, SALL3,
SALL4, SAMD4B, SAMM50, SAP30, SAP30BP, SARS1, SARS2, SASH1, SASH3, SAT1, SATB1, SAXO6, SBK1, SBSN, SCAF4, SCAMP2, SCAMP5, SCARB2, SCD, SCD5, SCGB1A1, SCGB3A1, SCGN, SCHIP1, SCML2,
SCN1A, SCN2B, SCN5A, SCNM1, SCRT1, SCUBE2, SCYL1, SDC2, SDC4, SDCBP2, SDF2, SDHB, SDHC, SDR9C7, SEC14L1, SEC16A, SEC24B, SEC61G, SELENOT, SEMA3E, SEMA3F, SEMA4B, SEMA5B, SEMA6A, SEMA6C,
SENP1, SENP2, SEPSECS, SERINC5, SERPINB1, SERTAD2, SERTAD4, SESN2, SET, SETD1B, SETX, SEZ6, SF3B1, SF3B5, SFMBT1, SFN, SFRP1, SFRP4, SFTPD, SFXN1, SGCD, SGCE, SGK1, SGMS1, SGMS2,
SGO2, SH2D4B, SH3BGRL3, SH3GL2, SH3KBP1, SH3RF1, SH3RF2, SHC4, SHE, SHF, SHLD2, SHOC2, SHROOM3, SIAH1, SIGLEC8, SIKE1, SIN3A, SINHCAF, SIRPA, SIRT1, SIX3, SKA2, SKAP2, SKIDA1, SKIL,
SKP1, SKP2, SLC10A5, SLC12A2, SLC12A4, SLC12A6, SLC12A7, SLC12A9, SLC13A2, SLC14A2, SLC15A1, SLC15A3, SLC15A4, SLC16A2, SLC17A9, SLC1A3, SLC22A23, SLC25A1, SLC25A13, SLC25A20, SLC25A23, SLC25A26, SLC25A36, SLC25A4, SLC25A40,
SLC25A41, SLC25A53, SLC26A1, SLC27A2, SLC27A3, SLC29A1, SLC2A1, SLC2A3, SLC30A1, SLC30A2, SLC30A3, SLC35F2, SLC37A1, SLC37A2, SLC38A10, SLC38A4, SLC39A14, SLC39A2, SLC3A2, SLC41A2, SLC43A1, SLC44A1, SLC44A3, SLC44A4, SLC45A1,
SLC45A4, SLC4A2, SLC52A1, SLC5A1, SLC5A11, SLC6A1, SLC6A15, SLC6A6, SLC71A1, SLC7A3, SLC7A7, SLC9A2, SLC9A8, SLC9A9, SLCO2A1, SLCO4A1, SLCO4C1, SLCO5A1, SLFN13, SLIT2, SLMAP, SLX4, SMAD7, SMAP2, SMARCA2,
SMARCAD1, SMARCAL1, SMARCC2, SMCR8, SMG1, SMG7, SMIM8, SMPD1, SMPDL3B, SMS, SMTNL1, SMYD2, SMYD3, SNAI1, SNAI3, SNAPC3, SNRNP70, SNRPA, SNRPN, SNURF, SNX10, SNX11, SNX13, SNX16, SNX18,
SNX5, SOCS2, SOCS3, SOCS7, SOD2, SON, SORBS1, SOX11, SOX13, SOX15, SOX2, SOX21, SOX4, SOX7, SP1, SP2, SP3, SP9, SPACA5, SPACA7, SPAG6, SPARCL1, SPATA3, SPATS1, SPATS2L,
SPC24, SPDEF, SPEF1, SPIC, SPIN1, SPINDOC, SPINT1, SPINT4, SPIRE1, SPIRE2, SPMAP1, SPNS1, SPP1, SPPL3, SPRED1, SPRED2, SPRY2, SPRY4, SPRYD4, SPSB2, SPSB4, SRARP, SRC, SRCIN1, SRD5A2,
SRGAP3, SRMS, SRRM2, SRRT, SRSF3, SS18, SSMEM1, SSR2, ST14, ST3GAL4, ST6GAL1, ST8SIA1, STAC2, STAG1, STAM, STAMBPL1, STAP2, STAT1, STAT4, STEAP2, STK35, STK38, STK38L, STK39, STK40,
STMN1, STMN2, STOML1, STRIP1, STX3, STYXL2, SUGCT, SUGT1, SULF2, SULT1A1, SUMO1, SUMO3, SUPT6H, SUSD2, SUSD6, SWT1, SYNCRIP, SYNJ2, SYNJ2BP, SYNM, SYPL2, SYT17, SYT3, TAAR2, TAAR5,
TAAR6, TAAR8, TAC4, TACC2, TADA2A, TAF5L, TAF8, TAL2, TANGO2, TAS1R1, TATDN2, TBC1D1, TBC1D10B, TBC1D13, TBC1D24, TBC1D25, TBC1D9, TBL1X, TBL1XR1, TBX3, TBX4, TBXAS1, TBXT, TCAP, TCEA1,
TCEA3, TCERG1, TCF20, TCF3, TCF4, TCF7L2, TCIM, TCL1A, TCP11, TCTA, TDG, TDH, TDP2, TDRD3, TEAD1, TEAD3, TEAD4, TEC, TECR, TECTA, TEFM, TENM4, TENT2, TENT5B, TESK2,
TEX14, TEX2, TEX264, TEX36, TEX56P, TFAP2A, TFAP2C, TFB1M, TFCP2L1, TFDP1, TFE3, TGFA, TGFBI, TGFBR3, TGM1, TGM2, TGOLN2, THAP2, THBS2, THEM4, THSD4, THUMPD3, TICRR, TIGAR, TIGD4,
TIMD4, TIMM10, TIMM21, TIMP1, TIMP4, TIPARP, TIPE2, TJP3, TLCD5, TLE3, TLE4, TLE6, TLK1, TLNRD1, TLR3, TLX1, TM2D2, TM7SF3, TM9SF4, TMBIM1, TMC7, TMCC3, TMCO6, TMED1, TMED8,
TMEFF1, TMEM106A, TMEM109, TMEM11, TMEM125, TMEM135, TMEM139, TMEM140, TMEM161A, TMEM165, TMEM170A, TMEM181, TMEM192, TMEM209, TMEM253, TMEM35A, TMEM39A, TMEM40, TMEM51, TMEM60, TMEM63A, TMEM70, TMEM87B, TMOD3, TMPRSS11A,
TMPRSS12, TMPRSS5, TMSB10, TMSB4X, TNF, TNFRSF10B, TNFRSF13C, TNFRSF18, TNFRSF19, TNFRSF1B, TNFSF12, TNFSF12-TNFSF13, TNIP1, TNIP3, TNK2, TNRC6B, TNS3, TOM1, TOMM34, TOMM40, TOMM40L, TOP2A, TOP3A, TOP3B, TOR1AIP2,
TOR3A, TP53, TP53BP1, TP53I11, TP53INP1, TP63, TP73, TPD52, TPD52L3, TPH2, TPM1, TPM3, TPM4, TPRKB, TPTE2, TRAF3IP2, TRAF7, TRAK1, TRAPPC11, TREM2, TRERF1, TRH, TRIB2, TRIM13, TRIM2,
TRIM25, TRIM26, TRIM36, TRIM44, TRIM62, TRIM71, TRIM8, TRIP6, TRIT1, TRMT1L, TRMT2A, TRMT61A, TRPM1, TSHZ2, TSLIG3A, TSPAN15, TSPAN17, TSPAN32, TSPAN9, TTC23, TTC39B, TTC39C, TTC9B, TTF1, TTLL3,
TTLL6, TTN, TTYH1, TUBA1A, TUBA4A, TUBB2B, TUBB3, TUBB4B, TULP2, TVP23B, TWF2, TWSG1, TXLNA, TXLNG, TXNDC5, TXNRD1, TYRO3, U2SURP, UACA, UBA2, UBA3, UBALD2, UBAP2, UBD, UBE2D3,
UBE2E1, UBE2K, UBE2O, UBE2S, UBE2V2, UBL3, UBL7, UBR5, UBR7, UBXN2A, UBXN8, UCK2, UCMA, UCP2, UFM1, UGCG, UGGT1, UHRF1, UHRF2, ULK1, UNC13A, UNC5B, UNG, UPK1A, UPK3B,
UPP1, UPP2, UQCR10, UQCRH, URGCP, URM1, USH1G, USP22, USP28, USP46, USP48, USP49, USP5, USP6NL, UTF1, UTP18, UTP4, UTRN, UTS2R, UXS1, VANGL1, VAPA, VARS2, VAV3, VBP1,
VCAN, VCPIP1, VDAC1, VDAC3, VEGFC, VEZF1, VGLL4, VHL, VILL, VIM, VIT, VKORC1, VPREB1, VPREB3, VPS18, VPS36, VPS50, VPS54, VRK1, VRK3, VRTN, VWA3A, VWC2, WASF2, WASF3,
WDR1, WDR27, WDR47, WDR5, WDR55, WDR82, WEE1, WIF1, WLS, WNT16, WNT5A, WNT7B, WNT8A, WRAP53, WRNIP1, WSB2, WSCD2, WTAP, WWP1, XIRP2, XKR5, XKR9, XPA, XPNPEP1, XRCC5,
XRN2, YARS2, YBX1, YBX3, YES1, YPEL2, YPEL4, YPEL5, YWHAB, YWHAG, YWHAQ, ZBED5, ZBP1, ZBTB1, ZBTB12, ZBTB16, ZBTB17, ZBTB20, ZBTB32, ZBTB34, ZBTB39, ZBTB4, ZBTB40, ZBTB44, ZBTB45,
ZBTB8A, ZC2HC1A, ZC3H11A, ZC3H12A, ZC3H3, ZC3HAV1, ZC3HAV1L, ZCCHC10, ZCCHC7, ZCCHC8, ZCCHC9, ZCRB1, ZDHHC13, ZDHHC17, ZDHHC19, ZDHHC21, ZDHHC23, ZDHHC8, ZFAND1, ZFAND5, ZFC3H1, ZFHX2, ZFHX3, ZFP1, ZFP36L1,
ZFP36L2, ZFP42, ZFP57, ZFP82, ZFR, ZFR2, ZFYVE28, ZIC2, ZIC3, ZIC4, ZIC5, ZKSCAN1, ZMAT5, ZMYM1, ZMYND8, ZNF148, ZNF174, ZNF175, ZNF182, ZNF205, ZNF212, ZNF217, ZNF219, ZNF235, ZNF250,
ZNF260, ZNF280B, ZNF280C, ZNF296, ZNF317, ZNF385A, ZNF428, ZNF436, ZNF462, ZNF473, ZNF48, ZNF496, ZNF512, ZNF513, ZNF566, ZNF569, ZNF592, ZNF608, ZNF616, ZNF623, ZNF7, ZNF704, ZNF706, ZNF710, ZNF91,
ZNFX1, ZNG1A, ZNHIT3, ZNRD2, ZP3, ZRANB3, ZSCAN10, ZSCAN22, ZSCAN5B, ZSWIM1, ZW10, ZYG11B, ZZZ3
